Gene set: Iron-Refractory Iron Deficiency Anemia
Species: Homo sapiens
Database: Enrichr library DisGeNET
Set type: genes associated with a disease
Resource: https://www.disgenet.org

Genes (32):
STEAP3, ENG, IRX5, TMPRSS6, SMPD1, SLC11A2, TFRC, HBB, HBA2, WAS, BDH2, ACVRL1, EPO, HBD, IREB2, CHMP2B, CAT, SMAD4, SRD5A3, PUS1, PSMB8, GDF2, HAMP, WIPF1, ATRX,
TFR2, SLC25A38, HBG1, IDUA, DMRT1, ALAS2, HBA1
